Mycobacterium CDP-diacylglycerol-inositol phosphatidyltransferase (MycB pssA)
Therapeutic Target Database, clinical trial target

Gene: MycB pssA
Synonyms: pssA; PtdIns synthase; Phosphatidylinositol synthase; PI synthase
Class: Kinase
EC number: EC 2.7.8.8
Function: Catalyzes the biosynthesis of phosphatidylinositol (ptdins) as well as ptdins:inositol exchange reaction. May thus act to reduce an excessive cellular ptdins content. The exchange activity is due to the reverse reaction of ptdins synthase.

Drugs by highest clinical status
Phase 2: Myo-inositol (inhibitor)
Investigative: Zn2+ (inhibitor)
